Organism: Rattus norvegicus
Source: miEAA, miRTarBase mature

microRNAs (1):
rno-miR-378a-3p

microRNA set: S100a1
